Organism: Mus musculus
Source: miEAA, MNDR mature

microRNAs (3):
- mmu-miR-15b-5p
- mmu-miR-29b-3p
- mmu-miR-155-5p

microRNA set: Japanese encephalitis
